Organism: Homo sapiens
Source: Enrichr library Jensen COMPARTMENTS
Set type: proteins located in a subcellular compartment
Resource: http://compartments.jensenlab.org/

Genes (312):
ACD, AHCTF1, ANAPC16, APC, APEX1, ATRX, AURKA, AURKB, AURKC, BAZ1B, BIRC5, BOD1, BOD1L2, BRCA2, BUB1, BUB1B, BUB3, CBX1, CBX3, CBX5, CCNB1, CDC73, CDCA5, CDCA8, CDK1,
CDK2, CEBPB, CENPA, CENPB, CENPC, CENPE, CENPF, CENPH, CENPI, CENPK, CENPL, CENPM, CENPN, CENPO, CENPP, CENPQ, CENPS, CENPT, CENPU, CENPV, CENPW, CFDP1, CHAMP1, CKAP5, CLASP1,
CLASP2, CLIP1, CNOT12, CSNK1A1, CTC1, CTCF, DAXX, DCLRE1A, DCLRE1B, DCLRE1C, DCTN1, DCTN2, DCTN3, DCTN5, DCTN6, DDB1, DHX36, DMC1, DNA2, DNMT1, DNMT3A, DOT1L, DPY30, DSCC1, DSN1,
DYDC1, DYDC2, DYNC1I1, DYNC1LI1, DYNLL1, DYNLT3, ECD, EID3, ERCC1, ERCC4, ERCC6L, ESCO2, FBXO28, FEN1, FMR1, GAR1, GPATCH11, H2AC1, H2BC1, H2BC3, H3-3A, H3-3B, H3C1, H3C10, H3C11,
H3C12, H3C2, H3C3, H3C4, H3C6, H3C7, H3C8, H4C1, H4C11, H4C12, H4C13, H4C14, H4C15, H4C16, H4C2, H4C3, H4C4, H4C5, H4C6, H4C8, H4C9, HAT1, HELLS, HJURP, HMBOX1,
IKZF1, INCENP, ITGB3BP, KANSL1, KASH5, KAT2B, KAT8, KDM1A, KDM4A, KDM4D, KIF18A, KIF22, KIF2C, KMT5B, KMT5C, KNL1, KNSTRN, KNTC1, LIG4, LRWD1, MACROH2A1, MACROH2A2, MAD1L1, MAD2L1, MAJIN,
MBD5, MBD6, MCM2, MCM3, MCM4, MCM5, MCM6, MCM7, MEAF6, MEN1, MIS12, MIS18A, MIS18BP1, MKI67, MRE11, MSH2, MTBP, NABP1, NABP2, NAT10, NBN, NCAPD2, NCAPD3, NDC80, NDE1,
NDEL1, NEK2, NGDN, NHP2, NOAZFP, NSL1, NSMCE1, NSMCE2, NSMCE3, NSMCE4A, NUDCD2, NUF2, NUP107, NUP133, NUP37, NUP43, NUP85, OIP5, ORC2, ORC3, ORC4, ORC5, PAFAH1B1, PARP1, PCNA,
PDS5A, PDS5B, PHF2, PHF6, PIF1, PINX1, PIWIL2, PKHD1, PLK1, PMF1, PML, POT1, PPP1CC, PPP1R12A, PPP2CA, PPP2CB, PPP2R1A, PPP2R5A, PPP2R5C, PRKDC, PSEN1, PSEN2, PTGES3, PURA, RAD21,
RAD50, RAD51, RAD51D, RANGAP1, RASSF2, RCC2, REC8, RIF1, RNF8, RPA1, RPA2, SALL1, SCMH1, SEH1L, SEPTIN2, SEPTIN6, SEPTIN7, SETX, SGO1, SGO2, SIN3A, SIRT2, SIRT6, SKA1, SKA2,
SKA3, SMC1A, SMC1B, SMC3, SMC5, SMC6, SMG6, SP100, SPAG5, SPC24, SPC25, SPDL1, SPO11, SPOUT1, SS18L1, SSB, STAG1, STAG2, STAG3, STN1, STRA13, SUGT1, SUMO3, SUN2, SUV39H1,
SUV39H2, SYCP1, SYCP3, TELO2, TEN1, TEP1, TERB1, TERB2, TERF1, TERF2, TERF2IP, TERT, TEX14, TFIP11, TINF2, TNKS, TNKS2, TP53BP1, TPR, TRAPPC12, TTK, UPF1, UVRAG, WAPL, WDR43,
WDR81, WRN, XPO1, XRCC3, XRCC5, XRCC6, ZNF207, ZNF276, ZSCAN4, ZW10, ZWILCH, ZWINT

Gene list: Chromosomal region
